Set: Acetylases Inhibition in Histone Deacetylation in Cancer
Species: Homo sapiens
Database: Enrichr library Elsevier Pathway Collection
Set type: genes taking part in a curated pathway
Resource: http://www.transgene.ru/disease-pathways/

Genes (9):
EP300, NCOA3, KAT5, KAT6A, KAT6B, NCOA1, KAT2B, CREBBP, KAT2A
